Gene list: LINC01783
Species: Homo sapiens
Database: Enrichr library lncHUB lncRNA Co-Expression
Set type: genes whose expression correlates most with the named gene across public RNA-seq samples
Resource: https://amp.pharm.mssm.edu/lnchub/

Genes (100):
- ACADM (acyl-CoA dehydrogenase medium chain)
- ADGRF3 (adhesion G protein-coupled receptor F3)
- ADGRF5 (adhesion G protein-coupled receptor F5)
- AIF1L (allograft inflammatory factor 1 like)
- ALDH3A2 (aldehyde dehydrogenase 3 family member A2)
- ALPK3 (alpha kinase 3)
- AQP2 (aquaporin 2)
- ARHGAP24 (Rho GTPase activating protein 24)
- ATP11A (ATPase phospholipid transporting 11A)
- ATP1B1 (ATPase Na+/K+ transporting subunit beta 1)
- BTBD9 (BTB domain containing 9)
- C16orf89 (chromosome 16 open reading frame 89)
- CADPS2 (calcium dependent secretion activator 2)
- CASR (calcium sensing receptor)
- CDH16 (cadherin 16)
- CDKL1 (cyclin dependent kinase like 1)
- CDKL2 (cyclin dependent kinase like 2)
- CENPS-CORT (CENPS-CORT readthrough)
- CFAP221 (cilia and flagella associated protein 221)
- CGNL1 (cingulin like 1)
- CLCN5 (Cl-/H+ antiporter 5)
- CLCNKA (chloride voltage-gated channel Ka)
- CLDN19 (claudin 19)
- COBLL1 (cordon-bleu WH2 repeat protein like 1)
- COL4A3 (collagen type IV alpha 3 chain)
- COL4A4 (collagen type IV alpha 4 chain)
- COX11 (cytochrome c oxidase copper chaperone COX11)
- CRYZ (crystallin zeta)
- CTSH (cathepsin H)
- CYB5A (cytochrome b5 type A)
- CYFIP2 (cytoplasmic FMR1 interacting protein 2)
- CYS1 (cystin 1)
- DCAF11 (DDB1 and CUL4 associated factor 11)
- DUSP3 (dual specificity phosphatase 3)
- ECHDC3 (enoyl-CoA hydratase domain containing 3)
- EGF (epidermal growth factor)
- EMX1 (empty spiracles homeobox 1)
- EPB41L5 (erythrocyte membrane protein band 4.1 like 5)
- ESRRB (estrogen related receptor beta)
- ESRRG (estrogen related receptor gamma)
- EVC (EvC ciliary complex subunit 1)
- FAM107B (family with sequence similarity 107 member B)
- FAM184A (family with sequence similarity 184 member A)
- FXYD4 (FXYD domain containing ion transport regulator 4)
- GGTLC1 (gamma-glutamyltransferase light chain 1)
- GPRC5C (G protein-coupled receptor class C group 5 member C)
- HIBADH (3-hydroxyisobutyrate dehydrogenase)
- HLF (HLF transcription factor, PAR bZIP family member)
- HOXD8 (homeobox D8)
- HYAL1 (hyaluronidase 1)
- KCNJ1 (potassium inwardly rectifying channel subfamily J member 1)
- KLF11 (KLF transcription factor 11)
- KNG1 (kininogen 1)
- LMBRD1 (LMBR1 domain containing 1)
- LPCAT1 (lysophosphatidylcholine acyltransferase 1)
- LPIN2 (lipin 2)
- MATCAP2 (microtubule associated tyrosine carboxypeptidase 2)
- NAPSA (napsin A aspartic peptidase)
- NDNF (neuron derived neurotrophic factor)
- OCLN (occludin)
- PAGE4 (PAGE family member 4)
- PAQR5 (progestin and adipoQ receptor family member 5)
- PCYOX1 (prenylcysteine oxidase 1)
- PDE1A (phosphodiesterase 1A)
- PDK2 (pyruvate dehydrogenase kinase 2)
- PLCL1 (phospholipase C like 1 (inactive))
- PPP1R1A (protein phosphatase 1 regulatory inhibitor subunit 1A)
- PRDM16 (PR/SET domain 16)
- PRKAA2 (protein kinase AMP-activated catalytic subunit alpha 2)
- PRKAB1 (protein kinase AMP-activated non-catalytic subunit beta 1)
- PRKAR1A (protein kinase cAMP-dependent type I regulatory subunit alpha)
- PRKN (parkin RBR E3 ubiquitin protein ligase)
- PROX1 (prospero homeobox 1)
- PRR35 (proline rich 35)
- PTGER3 (prostaglandin E receptor 3)
- RAP1GAP (RAP1 GTPase activating protein)
- RORC (RAR related orphan receptor C)
- RPH3AL (rabphilin 3A like (without C2 domains))
- SFTA2 (surfactant associated 2)
- SFTA3 (surfactant associated 3)
- SFTPB (surfactant protein B)
- SIM1 (SIM bHLH transcription factor 1)
- SLC12A1 (solute carrier family 12 member 1)
- SLC14A2 (solute carrier family 14 member 2)
- SLC16A12 (solute carrier family 16 member 12)
- SLC36A4 (solute carrier family 36 member 4)
- SLC60A1 (solute carrier family 60 member 1)
- SLC6A12 (solute carrier family 6 member 12)
- SLC9A4 (solute carrier family 9 member A4)
- TBX4 (T-box transcription factor 4)
- TEK (TEK receptor tyrosine kinase)
- TMEM125 (transmembrane protein 125)
- TMEM245 (transmembrane protein 245)
- TMEM59 (transmembrane protein 59)
- TMEM72 (transmembrane protein 72)
- TOM1L1 (target of myb1 like 1 membrane trafficking protein)
- UMOD (uromodulin)
- UXS1 (UDP-glucuronate decarboxylase 1)
- VWA7 (von Willebrand factor A domain containing 7)
- WWC2 (WW and C2 domain containing 2)
